regulation of recycling endosome localization within postsynapse
Danio rerio, Gene Ontology annotations

Any process that modulates the frequency, rate or extent of transport or maintenance of location of a postsynaptic recycling endosome within the postsynapse.

Identifier: GO:0099158
Parent terms: is a regulation of intracellular transport; is a regulation of synaptic vesicle recycling
Regulates: regulates synaptic vesicle recycling via endosome
Aspect: biological process
Evidence codes: IBA biological aspect of ancestor

Genes annotated directly (1):
- gripap1 (GRIP1 associated protein 1): involved in, IBA
